phosphodiesterase I activity
Xenopus tropicalis, Gene Ontology annotations

Catalysis of the sequential hydrolytic removal of 5'-nucleotides from the 3'-hydroxy termini of 3'-hydroxy-terminated oligonucleotides.

Identifier: GO:0004528
Parent terms: is a exonuclease activity; is a phosphoric diester hydrolase activity
Aspect: molecular function
Evidence codes: IBA biological aspect of ancestor; IEA electronic annotation

Genes annotated directly (4):
- enpp1 (ectonucleotide pyrophosphatase/phosphodiesterase 1): enables, IBA
- enpp2 (ectonucleotide pyrophosphatase/phosphodiesterase 2): enables, IBA
- enpp3 (ectonucleotide pyrophosphatase/phosphodiesterase 3): enables, IEA
- fan1 (FANCD2/FANCI-associated nuclease 1): enables, IEA
